# PRRX1 (paired related homeobox 1)

Organism: Homo sapiens
Source: ChEA3, ARCHS4 co-expression library
Content: the 300 genes whose expression follows the factor's most closely across public RNA-seq samples

Co-expressed genes (299):
DDR2 FBN1 PDGFRB COL6A2 COL6A1 MMP2 COL6A3 FSTL1 CLMP PCOLCE ADGRA2 CDH11 MXRA8 COL1A2 COL16A1 ANGPTL2 LAMA4 TIMP2 MXRA5 COL5A1 MRC2 COL1A1 COL12A1 CD248 CYBRD1
FBLN2 EMILIN1 LRP1 THBS2 COL3A1 LAMC1 COL14A1 LOX ITGBL1 CCDC80 LOXL1 SPARC TWIST2 EFEMP2 FRMD6 CAVIN1 AEBP1 SH3PXD2A PARVA LAMB2 LRRC15 ADAMTS2 LTBP2 SLIT3 SERPINH1
RCN3 ANTXR1 CTSK COL15A1 FN1 KANK2 CALD1 COL5A2 C1R FKBP10 GREM1 ADAM33 ABI3BP EHD2 NID1 LAMB1 ISLR TRAM2 MMP14 VASN BGN EVC LTBP1 ATP2B4 ADAMTSL1
MRGPRF TNC C1S FKBP9 TMEM119 CLIC4 POSTN NFATC4 PODN TPM4 CALU SSC5D ALDH1L2 FBLN5 NID2 SGCD ZCCHC24 CTHRC1 LAMA2 CKAP4 KIRREL1 RECK IL1R1 SULF1 TEAD1
MFAP5 GPX8 VEGFC ITGA11 GNG12 RASSF8 NFIX LOXL2 ITGB1 PCDH18 HMCN1 PRRX2 HEG1 GAS1 SNED1 DCN EXT1 ITGAV NT5E SCARF2 NEK7 IGFBP4 LPAR1 FERMT2 SNAI2
CEMIP JCAD FNDC1 CCN4 PXDN CREB3L1 TAGLN COPZ2 MXRA7 ITGB5 SETD7 IL6ST HDLBP ELN PAMR1 ECM2 RAB23 P3H3 SASH1 TPM2 MYL9 TNS1 MAP4 OLFML2B LIMA1
PALLD MYO1C PALM2AKAP2 DLC1 SYDE1 DAB2 ADAMTS12 HSPB6 ZBTB47 MEDAG FAM114A1 PTK7 PLPP3 TWIST1 PTGIS ABL1 SEPTIN11 PTX3 COLEC12 THY1 SLC12A4 FAT4 ACKR4 NRP1 MYLK
VIM AFAP1 CRTAP TNS2 NBL1 EMP1 WNT5B TWSG1 PHLDB1 FGF7 MSRB3 ADAMTS1 COL4A2 SRPX BMP1 CAV1 TBX18 KIF13A WNT5A GAS6 FAM180A MYOF LUM NOTCH2 NFE2L1
ZNF469 PLOD1 KCNK2 BDKRB2 C1QTNF1 MARVELD1 OSMR FBLN1 CNOT12 MKX IGFBP7 NDST1 MFAP4 ADAMTS5 IGFBP5 FMOD FHL1 AMOTL1 LGALS1 ASPN SH3D19 ATP8B2 RHOQ KDELR3 BPNT2
MFGE8 CRIM1 PKD2 PTPRM ITPRIPL2 FBXL7 FZD1 FGF2 ARHGEF17 SSPN TIMP3 SCARA3 SNX33 H6PD GLT8D2 DCHS1 TGFBI SAMD4A ALPK2 GPC1 SEMA3C NFIC PPFIBP1 HTRA3 GPR176
ANXA6 CD151 TRIO FILIP1L RRBP1 TNXB VIT EDNRA CD81 DSEL CHPF2 PDZRN3 TSPAN9 DOCK1 CPXM2 ALX4 TMEM47 CYTH3 AHNAK RAB11FIP5 TGFB1I1 AMOTL2 LTBP3 CHST3 RCN1
LRRC32 THBS1 POGLUT3 RPS6KA2 SYNPO2 SEC61A1 PTPN14 TMTC1 CSPG4 SERPINE2 FNDC3B PXDC1 CTIF PCOLCE2 SORBS3 NIBAN2 USP53 DPT FGFR1 CD109 PLAC9 ATL3 GALNT5 PTPN21
